# methylcrotonoyl-CoA carboxylase complex

Organism: Homo sapiens
Source: Enrichr library Jensen COMPARTMENTS
Set type: proteins located in a subcellular compartment
Resource: http://compartments.jensenlab.org/

Genes (14):
AKR1C1, ABCA1, APOA1, XPO1, CDK2, UBA1, TNFSF10, ABCG1, S100A8, CAT, HLCS, TXNIP, MCCC1, PC
